Organism: Homo sapiens
Source: Harmonizome dataset PFOCR Pathway Figure Associations 2023
Set type: pathway

Genes (15):
- MSH6 (mutS homolog 6)
- ATM (ATM serine/threonine kinase)
- RAD52 (RAD52 DNA repair protein)
- MGMT (O-6-methylguanine-DNA methyltransferase)
- MSH2 (mutS homolog 2)
- ERCC1 (ERCC excision repair 1, endonuclease non-catalytic subunit)
- MSH3 (mutS homolog 3)
- BRCA1 (BRCA1 DNA repair associated)
- XPC (XPC complex subunit, DNA damage recognition and repair factor)
- PCNA (proliferating cell nuclear antigen)
- RAD51 (RAD51 recombinase)
- XPA (XPA, DNA damage recognition and repair factor)
- BRCA2 (BRCA2 DNA repair associated)
- XRCC4 (X-ray repair cross complementing 4)
- POLE (DNA polymerase epsilon, catalytic subunit)

Gene list: PMC2864659__F1
Schematic overview of DNA-repair pathway (Pathway Figure Optical Character Recognition, )
Study: PMC2864659
Link: https://pfocr.wikipathways.org/figures/PMC2864659__F1.html
